microRNA set: ARFIP1
Species: Homo sapiens
Database: miEAA, NPInter mature

microRNAs (51):
hsa-miR-373-3p hsa-miR-488-3p hsa-miR-1183 hsa-miR-23a-3p hsa-miR-506-3p hsa-miR-33a-3p hsa-miR-34a-3p hsa-miR-381-3p hsa-miR-23b-3p hsa-miR-520f-3p hsa-miR-3167 hsa-miR-130a-3p hsa-miR-320c hsa-miR-877-3p hsa-miR-520d-5p hsa-miR-876-3p hsa-miR-299-3p hsa-miR-1246 hsa-miR-15a-3p hsa-miR-155-3p hsa-miR-424-5p hsa-miR-3154 hsa-miR-15b-5p hsa-miR-520b-3p hsa-miR-3666
hsa-miR-323a-3p hsa-miR-4251 hsa-miR-613 hsa-miR-412-3p hsa-miR-1290 hsa-miR-520c-3p hsa-miR-300 hsa-miR-3188 hsa-miR-302b-3p hsa-miR-124-3p hsa-miR-520e-3p hsa-miR-553 hsa-miR-205-5p hsa-miR-563 hsa-miR-23c hsa-miR-320b hsa-miR-30e-3p hsa-miR-320a-3p hsa-miR-493-3p hsa-miR-302d-3p hsa-miR-380-3p hsa-miR-320d hsa-miR-223-3p hsa-miR-302a-3p hsa-miR-5590-3p
hsa-miR-520a-5p
